# ccl1

Organism: Homo sapiens
Source: Harmonizome dataset GeneRIF Biological Term Annotations
Set type: biological term
Association: gene-biological term associations from literature-supported statements describing functions of genes
Measurement: association by literature curation

chemokine (C-C motif) ligand 1. This antimicrobial gene is one of several chemokine genes clustered on the q-arm of chromosome 17. Chemokines form a superfamily of secreted proteins involved in immunoregulatory and inflammatory processes. The superfamily is divided into four subfamilies based on the arrangement of the N-terminal cysteine residues of the mature peptide. This chemokine, a member of the CC subfamily, is secreted by activated T cells and displays chemotactic activity for monocytes but not for neutrophils. It binds to the chemokine (C-C motif) receptor 8. [provided by RefSeq, Sep 2014] (NCBI Entrez Gene Database, 6346)

Genes (10):
CCL1, CCL11, CCL2, CCL26, CCL3, CCL4, CCL5, CCR8, OSM, TLR10
